microRNA set: neuron-neuron synaptic transmission (GO:0007270)
Species: Rattus norvegicus
Database: miEAA, GO Annotations indirect mature

microRNAs (9):
- rno-miR-132-3p
- rno-miR-144-3p
- rno-miR-21-3p
- rno-miR-21-5p
- rno-miR-212-3p
- rno-miR-216a-5p
- rno-miR-26a-5p
- rno-miR-26b-5p
- rno-miR-351-5p
